Organism: Rattus norvegicus
Source: miEAA, GO Annotations indirect mature

microRNAs (5):
- rno-let-7d-5p
- rno-let-7e-5p
- rno-miR-29b-1-5p
- rno-let-7a-5p
- rno-miR-494-3p

microRNA set: erythrocyte homeostasis (GO:0034101)
